Set: Microvillus inclusion disease ORPHA:2290
Species: Homo sapiens
Database: Enrichr library Orphanet Augmented 2021
Set type: genes associated with a disease
Resource: http://www.orphadata.org/

Genes (102):
MYO5B, NIPAL1, PRR15, CLDN4, ELF3, CLDN7, FUT3, CRYBG2, ESRP2, EPCAM, CDC42BPG, C1orf210, GRB7, ATP2C2, SMPDL3B, CMTM4, SCNN1A, KRT18, BAIAP2L1, PLEKHG6, C1orf116, F11R, PLEKHA7, TSPAN1, MAP7,
CLDN3, IRF6, PERP, TMEM125, TJP3, COBL, SACK1H, CDH1, KRT8, LAD1, OVOL2, CGN, RIPK4, DSP, FOXA1, RBM47, OVOL1, FAM110C, RHPN2, CBLC, BICDL2, ERBB3, STX3, CAPN13, TTC39A,
MYH14, PRSS22, RAB17, LSR, FXYD3, PRR15L, AGR2, ST14, DSG2, S100A14, GOLT1A, SLC44A3, KRT19, ARHGEF16, CDS1, ESRP1, CAMSAP3, CRB3, EPN3, PCDH1, PRSS8, SFN, EHF, LLGL2, SOWAHB,
PKP3, FHIP1A, GRHL2, F2RL1, SACK1B, B3GNT3, CKMT1A, MAL2, SPINT1, MPZL2, AP1M2, TMPRSS2, USP43, PPL, MARVELD3, PKP2, DSC2, EPPK1, KDF1, NHSL3, OCLN, CHMP4C, RAB25, PLS1, RBBP8NL,
TMC4, MISP
